# ethanol binding

Organism: Mus musculus
Source: Gene Ontology annotations
Aspect: molecular function
Evidence codes: IDA direct assay; ISO sequence orthology

Binding to ethanol, CH(3)-CH(2)-OH.

Genes annotated directly (2):
- Adh7 (alcohol dehydrogenase 7 (class IV), mu or sigma polypeptide): enables, ISO
- Prkce (protein kinase C, epsilon): enables, IDA PMID:19432558

Identifier: GO:0035276
Parent terms: is a anion binding; is a alcohol binding
